# Sialidosis type II

Organism: Homo sapiens
Source: Enrichr library Rare Diseases AutoRIF ARCHS4 Predictions
Set type: genes associated with a disease
Resource: https://amp.pharm.mssm.edu/geneshot/

Genes (200):
NFKB2, CYBB, IRF5, TMEM127, PRKCD, HMOX1, LHFPL2, SBNO2, ICAM1, CTSL, GM2A, CREG1, C1QC, PKD2L1, HEXA, CD4, SPSB1, NUCB1, BCL3, AP5B1, FCGRT, TNFRSF1A, C5AR1, NCF2, CSF1R,
CTSH, LY96, NAGLU, IFI30, TICAM1, ADAP2, FOSL2, TPP1, ITGAX, LACTB, SPHK1, TYMP, GPR84, PACSIN2, ADGRE2, RAB5C, MAP2K3, FERMT3, PILRA, TBC1D2B, CMKLR1, IL10RA, CCRL2, EHD1, VSIG4,
TNIP1, MOB3C, GRN, C3AR1, MS4A7, SUSD6, NFKB1, FUCA1, SIGLEC1, CLCN7, ASAH1, PLAUR, CTSA, PI4K2A, GAK, FAM20C, CD84, ARHGEF11, TBC1D2, STAT6, IL1RN, SCPEP1, SLC49A3, MMP14, SLAMF8,
CXCL16, CEBPB, CAPG, MAPKAPK2, IRAK2, RAPGEF1, NFKBIE, ABCD1, HEXB, PLEKHO2, CD63, CTSB, CTSS, FURIN, SPI1, MVP, FTL, TEP1, WDR81, FLVCR2, SLC8B1, TNFRSF1B, IL13RA1, TOM1, TRIM25,
MAN2B1, SLC43A2, TNFAIP2, FCER1G, GNS, SRC, NPL, CD68, TBXAS1, SIRPA, METRNL, TREM2, CTSD, NINJ1, SLC36A1, ACP5, MMP19, LAMP1, TNS3, OSCAR, VASP, CTSZ, UNC93B1, TLR2, AMPD3,
SLC15A3, MYO9B, IER3, FTH1, SLCO2B1, GRINA, PSAP, KCNQ1, LILRB5, TYROBP, EMILIN2, CHST11, TLN1, LGALS9, PIK3R5, IFNGR2, TCIRG1, ANXA11, STX11, TPCN1, PFKFB3, SLC7A7, PIK3AP1, LITAF, RELB,
LRP10, RAB7B, RNASE1, GPNMB, MSC, ENG, CCR5, GBA1, CD163, OGFR, CHMP4B, LILRB2, ELF4, LGMN, NR1H3, ARHGAP31, ACP2, MMP9, FPR3, RAB20, FOLR2, MAPK13, DRAM1, GAA, SLC37A2,
LAPTM5, ARAP1, PLEKHM2, RNF19B, TMEM51, CYP27A1, PLA2G7, STAB1, ADA2, HCK, MGAT1, PPARD, TMBIM1, ZC3H12A, TGOLN2, TNFRSF14, SIGLEC9, IGF2R, CCR1, SQOR, NPC2, CD14, LILRB4, ACSL1, C1QA
